microRNA set: EFCAB13
Species: Homo sapiens
Database: miEAA, NPInter mature

microRNAs (7):
- hsa-miR-485-3p
- hsa-miR-370-3p
- hsa-miR-1224-3p
- hsa-miR-10b-3p
- hsa-miR-10a-3p
- hsa-miR-6884-5p
- hsa-miR-6893-3p
